Organism: Rattus norvegicus
Source: miEAA, miRBase Seed family mature

microRNAs (1):
- rno-miR-666-3p

microRNA set: GCUGCAG
